Organism: Homo sapiens
Source: Harmonizome dataset GO Biological Process Annotations 2023
Set type: biological process
Association: gene-biological process associations from curated gene annotations
Measurement: association by literature curation

Genes (30):
FOSL1 CEBPG EIF2S1 NFE2L2 JUN CEBPE EIF2AK2 MAP3K20 NFE2L3 ATF4 MAFB CEBPA CEBPD QRICH1 MAF DDIT3 GCN1 NFE2 FOS CEBPB EIF2AK3 EIF2AK4 JUNB BATF3 BATF2
CREBZF CREB3 OMA1 BATF IMPACT

Gene list: integrated stress response signaling
Link: http://amigo.geneontology.org/amigo/term/GO_0140467
